Organism: Mus musculus
Source: miEAA, GO Annotations indirect mature

microRNAs (5):
mmu-miR-125b-5p, mmu-miR-19a-3p, mmu-miR-296-3p, mmu-miR-298-5p, mmu-miR-351-5p

microRNA set: regulation of endothelial cell apoptotic process (GO:2000351)
